# H3K23me2_H1 (part 2 of 2)

Organism: Homo sapiens
Source: Harmonizome dataset Roadmap Epigenomics Histone Modification Site Profiles
Set type: histone modification site profile
Association: gene-histone modification site profile associations by modification of histone near gene in cell or tissue
Measurement: histone DNA-binding by ChIP-seq

Genes, continued:
CCDC61, AKAP9, GLT8D2, DUS4L, LOC647323, YWHAH-AS1, LOC399815, MED26, TIPIN, TDRD7, KCNT2, ZNF319, DELE1, MAGEF1, OSCP1, CXCL14, OSTM1, PLEKHA1, HNRNPA1L2, STK32C, NDUFB6, ADAMTS16, PEG10, RPL10, BAX,
ZNF514, C1QTNF4, RPP30, UBL7, SOWAHD, C21orf91, RCOR3, ZNF426, PLEKHM3, SWAP70, PRDM10-DT, PID1, BBS1, PCLAF, POLR2K, NCBP3, TIMM8B, ZNF234, FBXO32, FBXL5, RARS1, PACS2, NFIA, SPAG7, SEPHS2,
MIR4289, MFSD6L, EIF2AK2, ZNHIT6, HSPA5, EFCAB10, FAM174C, CCNT1, CYP2J2, FAM91A1, PRTFDC1, ADGRA1, COG8, H4C3, ACADL, AP3M2, PDCD6IP, PLEK2, CCDC136, PTGES3, NAPEPLD, ELAVL4, MTFR2, ABHD12B, WASH2P,
COG7, H2AC20, ZDHHC17, GABRD, MAP4K2, EGFLAM, TDRD10, PREPL, GMPR, LOC150776, PPIG, TMEM126A, CEP89, MTX3, MCM8, CECR3, CDIPT, KIFAP3, ZSCAN22, LRRK2, RAD51D, FRMD3, AFF1, KLHL9, SCN1B,
PRDM10, TP53, TMEM35B, DMTF1, ATG14, DNAH7, HDDC2, FN1, PDHB, C1QTNF12, ZNF623, MAP2K7, ZFAT, ORC1, ZSCAN12, BOLA3-DT, SDHAF2, PWP1, TGFBR2, EIF3K, CRTC3, DUSP6, PARK7, SMOC1, DEUP1,
WDR83OS, MRPL24, ZNF880, PLAT, PDXDC2P-NPIPB14P, ZC3H13, ADI1, PRRG1, RNMT, DEFB128, ZNF432, KIF15, GPN3, AACS, RHOT1, MED11, LYAR, TMEM150C, SMAD2, IRX6, HTRA3, COPG1, ZNF542P, ULK4, RETREG1,
APEH, ZNF283, CFL1P1, SMURF1, ZNF585B, NIPBL, MIR3650, GSTK1, PLRG1, PTP4A1, GRIN3A, YPEL1, GSTO1, SLC12A8, CFAP184, RGS7BP, MSRB2, METRNL, DAPK2, CALCB, TM6SF2, TMEM255B, GJC1, ZBTB1, CFAP221,
ANKRD6, MIR4754, COL24A1, ATG2B, NFU1, GOSR1, ROMO1, UHRF2, ADCY5, SLAIN1, MKRN2, LYRM2, RSU1, MAP3K5, MPHOSPH8, ERBB2, AKR7A2, GLRX3, FXR2, BASP1, CCDC62, KPNA3, ERMARD, WDR86, SENP3-EIF4A1,
TBX2, AHCY, HOXA4, AKAP7, HADHA, FBXO42, PRDM14, RSPH4A, SLC22A17, DNMT3A, HDAC1, CALU, GAS2L3, CA2, AP4M1, RHOF, TBXA2R, POP1, USP30, SCFD1, LETMD1, CRELD1, LOC100287015, SNX2, UBR4,
DCP1B, CCDC102B, RETREG3, CAMSAP1, EVA1C, CC2D2B, LOC285626, DCAKD, XKR7, MEF2B, PSKH2, PSMD2, NRG3, ADGB, PHRF1, FEN1, RPS28, SPC25, SLC5A3, NFATC2, C3orf52, ST3GAL6, NFS1, FUOM, NUDT6,
DAPK1, SLC16A2, PTPRK, ECD, NMNAT3, PRR11, TNFAIP8, WNT9A, USO1, ARPC2, TMEM14B, THYN1, HTR6, CER1, EPG5, TMEM14C, MAPDA, FBF1, CEP41, TRIM44, PAM, MYPOP, SLC25A36, GPR139, TCTN1,
DOLK, SRPK2, SERHL2, ATOX1, CIAO3, SLC9A7, NEURL3, RNLS, BIRC2, PABPN1, CTHRC1, ARPIN-AP3S2, GEMIN4, MCM3AP, PGRMC2, GNAI3, JHY, FAM241A, HDHD5-AS1, MIR3665, STAM2, LHX3, SRSF1, NBR1, SLC35D3,
MTX1, MIF4GD, PPFIA2, BNIP3, OTOP1, CRACR2A, CAB39L, NPY5R, WDR19, LOC728752, AGFG2, ALOX15, AP3S1, CCDC7, ARL6IP1, DYNLT1, SNORD49B, KIF5A, TMEM263, MAD2L1, CDCA7, SMIM24, ZNF211, DDX59, LRRC36,
PPA2, RNF207, DUSP3, INPP5J, ZNF337, MTF1, ZFAND4, ANLN, OR4F6, SLC25A19, TMEM209, WIPF2, LGMN, JMJD7-PLA2G4B, CCDC169-SOHLH2, BID, COQ10B, MTMR7, BBS5, RFX6, LOC100507462, PRDM5, NOD1, RNFT1, LOC100507564,
PIK3R1, NSMF, B3GNT2, RNF138P1, GAB4, DEF6, CHCHD5, FAM162B, AAMP, SOX8, CDC40, FRMD8, RHOB, ACTA2, ACVR1C, ARHGAP24, CCL1, SFXN4, EPSTI1, ASTE1, HOXC13, DNAAF3, PHAF1, IRF1, B3GAT2,
SCMH1, PPHLN1, EMC4, TCN2, MDK, MIR636, IL1RAPL2, RAB32, TNFSF12-TNFSF13, IRAK1BP1, SLC25A16, RAB6C, AIFM2, ZYX, RAB36, PMVK, MRPL50, INTS11, ZBTB21, ZNF774, ZBTB16, MRPL39, MPP3, SYT17, DTNBP1,
MIR4683, SNORD12, HIRIP3, LAD1, ARHGAP45, FRG1, HHIPL1, FBXO8, STAMBPL1, H2BC21, COMMD3, PPP6R1, RTKN2, HACD4, CLIC3, B4GALT6, KIF1B, TTPAL, NCBP1, DNAJC3, DNAJC10, LRRC57, LINC01011, CHUK, ERAL1,
ACO2, SIRT5, NCKAP5L, CDK5RAP1, SMPD4, NINL, NRK, ZNF559-ZNF177, MGLL, RASD1, HRH2, DGCR6L, KDM7A, GSS, DOLPP1, PRDM2, HINFP, APLP2, CRTC1, SNAI3, TRADD, SCGN, NADK2, ZNF428, CFAP52,
STON1-GTF2A1L, PAXIP1, CEP162, NMB, HPS4, PGAP1, ADAMTS15, ACVR1, ZNF69, CPLANE1, MINDY2, PRICKLE2, COA1, KCTD6, SLITRK5, MCUB, ATP8B5P, TMEM229B, UEVLD, ASIC1, ST7-OT4, CHLSN, MIR718, HSPBP1, GNG4,
MIR760, PLK2, DHRS3, SLC47A1, ADPRM, SLC25A51, LRRC34, TLCD3B, ENPP5, SLC38A9, UBTF, ZNF530, USP21, PTCHD4, AFG1L, HIVEP2, LEMD2, ZBTB39, DCAF12L1, FBXO39, RECQL, AKTIP, ZNF790, TOM1L2, SNORA16A,
POLD4, ZFYVE21, MRPS35, ATP5F1C, RABGGTA, MBNL2, KCNJ10, ENC1, FPGS, SPMIP4, XRCC6, PDIA4, DNTTIP2, TMEM169, PRELID2, C16orf46, RIMKLA, PTRH2, TP53BP1, TYW2, ABAT, AUNIP, TUT4, EIF3L, MDH1B,
ANKS1B, EIF2A, ZNF783, YBX3P1, ACTN3, SLC12A6, RBM22, NRBP1, SMG8, NEFH, MIR4707, KIF3C, AMACR, SLC20A1, STAT2, TFDP2, IFFO2, NKRF, FBXO5, PRPF38B, RTL10, DUSP14, GNPAT, BTBD10, DNAJC19,
PPP1R3C, ZBTB6, PEX13, SLC43A3, PLEKHO1, ACVR2A, PHF14, SLC25A4, MICOS10-NBL1, RWDD3, GPR75-ASB3, UAP1, ARFGEF1, MSH2, SEPTIN8, KRIT1, DXO, LSR, BCKDHB, PLD1, INPP4B, DPM1, TBXT, RTN4R, ZNF23,
TRIM35, CDC27, GPR19, RERG, DIS3, TCF7, TANC1, EIF5, NXPH2, RIDA, NUP54, PTPN1, RMC1, MRPL41, GJB2, KGD4, LOC344967, CHAD, CCDC34, PHTF1, NCKAP1, PLOD3, SHC2, MUC4, ZNF518B,
ARID4B, UTP23, OSBP, OXLD1, PES1, TPP1, BPHL, RGS22, FBXW2, CELSR3, PPA1, RBP1, GRB2, ADAMTS12, IDH3B, TMEM205, CHRNA7, ZNF691, ASB13, LHX5, DNAJC9-AS1, ATG16L2, RNF25, FAM24B-CUZD1, ALKBH3,
NMBR, ATP8B3, DES, FREM2, DOCK11, LRRIQ3, DMAP1, ALKAL1, RNF212, ETFRF1, GFI1B, FOXM1, TTC3, UBN2, ELF3, NDUFAF5, HACD1, ADAM22, ZNF610, SPATA7, ANAPC7, ALKBH4, ZDHHC16, PTPN5, MAP3K3,
GOLT1B, LYRM9, FRY, RNF6, SLC31A1, CLPX, TTC8, CCDC83, PHB1, ZFR2, ERC1, TBC1D8, TMEM41B, LOC554223, RALY, SLC2A8, CCDC102A, C2orf15, CHURC1, WDR54, ZNF816-ZNF321P, PIGG, SPA17, SPON1, SAMM50,
PRKAA2, FLJ12825, IFIT5, ZC3H10, STK16, PEX3, LARS2, SLC30A1, HOXB9, METTL16, RHOG, LINC02716, OSTF1, NT5DC3, RNF38, DEGS2, SERPINB1, EFNA2, KCNMB2, PTER, LSM11, CEP152, DDIAS, FAM161A, TRAPPC2L,
LOC646626, RPS25, TUBGCP5, COPB2, ABRACL, RET, KLHL23, RAD9A, BCL7A, SMYD3, LTA4H, PTGDS, XPNPEP1, JADE2, DCBLD2, LENG9, ZFP14, MIB2, FBXL18, CREBL2, SMG7-AS1, CEP295, NSRP1, TMEM219, TBCCD1,
ESF1, HAPSTR1, OTOP3, CREG1, BCL9, SORCS3, MOCS2, EEFSEC, SELENBP1, CCNP, DNAJA2, NKIRAS2, FAAP100, OSGEPL1, PPP6C, NSMCE1, SQOR, AIMP2, KCNIP4, PCGF1, ATP6V1C1, ACAT2, KAT7, AIFM3, WLS,
MXD4, CC2D1A, BICC1, TMEM117, SORT1, TOX2, C1orf87, LAMB1, TRPC4, GUCY1B1, ANKRD44, MEPCE, AGBL2, ZDHHC7, GOLGA8B, GRIA3, NUP188, ADAM8, BDNF-AS, PPP1R3D, C9orf163, RAP1A, ITFG2, REM2, MIR34B,
FAM161B, MFSD12, PPT1, SLC9A3, CCT6B, LYPD6B, FAM24B, CABP7, ANXA2, ELAPOR1, ARHGAP5, FLCN, FUCA2, ABCC13, CFAP276, BLVRB, GALNT10, CHST4, ODF2, PTPN3, PCBD1, MAP3K13, HTR5A, RPL39L, MIR423,
TMEM106B, BOD1L1, C11orf68, EMC2, EEF1D, ADORA1, FECH, ENTPD3, LARP7, JPT2, VDAC3, CA11, NICN1, HSPA14, SLC35E4, TRMT44, ZNF214, WDR18, EYA1, GRM6, ALDH1A2, DNAI4, NUP133, SUCLA2, ELOB,
GPAM, ZC4H2, GOLGB1, RAD51, SRD5A1, ISOC1, KLF2, ZNF12, EP400P1, CHCT1, DCTN4, HMSD, HMX1, RECQL5, MSRB1, NFIC, CHST14, NAT9, BCL2L2-PABPN1, MARCHF10, AXDND1, PMS2P3, UFSP2, VWA5A, COX7A2L,
NABP1, KLHDC3, ASXL1, GAB2, MEAF6, TSEN15, VGLL3, THBS4, SELENON, SPATA24, SPRY3, IRAK3, B3GNT3, ELMO2, DET1, ALKAL2, NPAS2, PCYT1A, AHCYL2, NUP62CL, ZER1, GTF3C5, RBBP4, WDR87, FANCD2,
DOCK5, TPCN2, GIPC2, CTSB, ZFPL1, SAR1B, TINF2, MACROH2A1, UPF3A, R3HCC1, BATF3, TOP3A, SUCLG2, EDN1, POLE4, AUP1, GUSB, LOC440700, MTRES1, TTC14, LRRC59, RASGEF1A, HCG11, WDFY3, COLQ,
SAP18, KIF3B, KIF17, AMDHD2, ANKRD34A, CYFIP1, NTRK3, CAV2, KTN1, ZNF18, ZBED5, RPA1, WDSUB1, SLC17A6, SEPTIN7, DRD2, SRXN1, DEDD, NEDD8, TFPT, INTS13, FNIP2, NFYC, MARS1, SNED1,
DACT2, LNPK, ZNF225, EIF2B5, SIRAL1, FAM86C1P, GPATCH4, ZNF677, SH3PXD2A, HBS1L, MYRIP, PRICKLE1, ALOX12, PIGX, MTMR2, SDCCAG8, BORA, TAOK1, S1PR1, PPP1R37, C10orf53, RPS13, NME6, CYP46A1, PNPO,
EIF6, TXNRD3, DZANK1, SNF8, CFAP74, DPP7, SPTSSA, KIAA0513, AKAP8, SZT2, COPA, SPTB, ADAT2, CDC14A, SMTN, FDXACB1, PHACTR4, LACTB2, LOC100131289, INKA2, TMEM240, C17orf107, PSPH, SLC25A12, SHISAL2A,
TNK1, ZFP69, ZNF207, JAK1, CARMIL2, BCL11A, GTSE1, PARD3, SLIT3, SLFN5, COX5B, ZNF700, SOD2, LOC389705, KLHL27, TRPM7, AGL, RAB4B, BBS10, CILP2, NSA2, GLMP, SNRPF, ARID3B, HLF,
ING5, NDUFC2-KCTD14, EMILIN2, FGD6, LRRCC1, TARBP1, QDPR, HEMK2, STARD9, TAF1A, ASCC3, FUBP3, MEGF6, MICOS10, ZFP3, CMBL, METTL23, UBE2E2, PDZD11, NPHS1, ADCYAP1R1, TMEM108, LHCGR, TMEM67, SPIRE2,
WIPF1, ZNF17, MIMS1, RIIAD1, PACSIN3, ADPGK, OGG1, SIPA1L3, TIAM1, THNSL1, POMC, MATN3, TMEM9B, HTR2C, ACHE, ATOH7, ZMYM2, WASF3, SFRP5, LAMTOR4, ATP11B, EFEMP2, FBXL21P, ZNF573, CHAC1,
KRAS, IKZF5, SLC12A7, CHKB, C1orf174, AREL1, MANBAL, TK1, SPPL2A, NKX2-6, FBXO7, MTRR, ROCK2, NEK9, SPRTN, FTCDNL1, MTMR14, TSLIG3A, PDAP1, SLC39A6, CIBAR1, OAT, ERGIC2, DBX2, ADRA1D,
ZBED8, SIRT2, C20orf96, CAMKMT, RAB5A, IBA57, ZDHHC8BP, MFAP3L, FGGY, NHLRC2, ITGB5, PKP3, YIPF3, ZFP69B, ENTPD5, NKIRAS1, SIK1, WDHD1, ZNF804A, SLC25A17, GTF2H5, APPL1, ABTB2, MIR3184, SLC35F6,
TMEM86A, ZFP30, RPUSD4, NWD2, DTNB, HERC5, H6PD, CFAP410, FAM199X, TTC21A, NOL10, TCF24, VSIR, H1-0, GCGR, ACAD8, ZNF624, EFCC1, IQSEC1, ZNF287, ZBTB7A, LEPROTL1, AS3MT, SV2B, EPHX2,
FSTL3, CR2, RASGRP1, C2orf69, HAAO, LMBRD2, BNC1, CEP55, INO80E, BCL11B, SYDE2, MRPL33, DLD, APBB1IP, TCEANC2, CIDEA, METTL25, RUSC2, RFC1, TIMP4, NUP42, THSD1, HACL1, CYB5R5, SLC24A3,
UVSSA, EPHX4, MAPRE3, PPP2R2C, AKR1E2, PIGM, ATP11A, STEAP1B, ATOH1, RAB27A, C5orf15, ANGEL1, VMA22, YIPF5, DCTPP1, DEPDC1, SAMD1, ARL15, JDP2, STKLD1, VPS16, RBM18, ZNF417, LPIN1, GXYLT2,
NTF3, GUSBP5, PROK2, PTK2, ENDOG, TNFRSF10A-DT, KIF9, OLFM1, DUS1L, PLEKHH2, SNX19, SBSPON, ECHDC1, ZYG11B, ZNF525, DAAM2, KDM1B, STX4, TIMM10B, PSMC6, EID1, SDK2, GGA1, ZNF397, ZFYVE27,
CCDC59, ZNF365, MED8, RPL36AL, GTF2E2, GFOD2, EXOSC7, SEC14L1, BOK-AS1, ANO1, TMEM101, PTBP3, FAIM2, PHIP, ZNF133, S1PR3, WDR89, PPFIBP2, TBC1D32, KIF4A, PKP2, QSOX2, PIK3CA, ZBTB8B, ADAMTSL4,
SERAC1, MIR3621, PCED1A, C2CD2, GNPDA2, TUBA4A, KIAA0930, DNAJC11, EFCAB13, TMEM215, MRI1, LHFPL2, NECAB1, TATDN1, IRAG1-AS1, CD47, GTF2F1, ANKRD13C, HPD, SLC66A3, UCHL3, TEP1, WSCD1, SNORA24, STX1B,
SRSF9, ARHGEF40, TRAPPC10, SKIC3, KCTD2, RANBP2, RPH3A, FAAH, TDG, TGM2, DPY19L2P4, GMEB2, EMG1, CRYL1, CNTLN, MIXL1, AASDHPPT, NR2F6, NAA16, LOC100128164, DNAJB2, LOC100294362, POMGNT2, TCEAL3, JMJD7,
B2M, FBXW8, SELENOI, YPEL2, CHERP, SPTY2D1, CST3, TMC5, ABHD18, ARL5B, PPAN, ARHGEF28, KICS2, LIMD2, CCDC134, CEP164, MTNR1A, CD34, GATB, NUP214, ZNF664-RFLNA, ENTPD2, RPS6KC1, CENPV, FIRRM,
GAS2L1, FRMD4A, LOC100131691, SMYD5, TCEAL2, PDSS1, MPHOSPH6, P4HA3, VCF2, DDOST, MORC4, DYNC1LI1, GABPB2, GTF2H3, GNB1L, HEATR5B, OSBPL6, ZNF79, DGKI, WASHC4, CIMAP3, KIFC3, PECR, ZKSCAN2, GINS3,
TRIM62, KCTD12, BMS1P4, ZNF513, TSHZ2, AMPD3, RPL26L1, TMEM116, SERPINE1, EEF2KMT, DACH2, IL4I1, C1orf53, PLCL1, PEX16, HNRNPUL2, ITGB4, SLC16A9, TRABD2A, TEX9, RBL1, TUBA8, GHDC, UBR1, AP4B1,
CALM3, ASB16-AS1, CPSF3, PEX5L, LOC730102, SLC2A4, CEBPB, CRB2, ARK2C, FOXN4, ZBTB24, TWNK, STX16, CCDC169, ICA1L, ZNF821, ZSCAN9, ERRFI1, TMPRSS2, GNPTAB, NEDD1, HEATR6, CIAO1, CHRDL2, TRIM13,
DNAJC14, SVIL, GFUS, LOC401052, MIR219A2, DNAJC5, HSPBAP1, CD320, LIPT1, TXNIP, VWA8, ACYP1, DPY19L2P2, ENO2, STK32A, NECTIN3, MNT, APBA1, RNF217-AS1, RBM33, MELTF, BLM, EAF2, BCAM, ARV1,
SLC6A11, PCID2, DHRS1, ANKRD53, GAS7, RDH10, CDK5RAP3, FYRD1, SCG3, MCTP1, FOXQ1, GPR137, RELCH, MRPL43, EXOC8, PAF1, ZC2HC1A, GPR137B, QKI, LYSMD1, TET2, CEP78, USP4, RNF167, NAA40,
BCAS3, PATL1, TMEM184C, ZBTB26, EMC6, TTC27, UQCRC1, ATG101, PTPN13, ALOX5, RRP7A, FGF10, RRP1, TRMT61B, LSM7, HDGF, ZNF702P, ATG4A, OPLAH, GATA5, RFX5, RARA, TECR, MAP6D1, SKIC8,
RRP36, EEF1AKMT2, TLCD3A, FAM114A1, MPLKIP, NICOL1, NKX3-1, DENND6B, BLVRA, TOX, GSE1, SGPP2, GDI2, ATPAF2, ZNF382, TEFM, CCDC93, ZNF770, LOC339874, SLC30A2, SMCHD1, PHLDA2, MTHFD1, DGAT2, CGGBP1,
RPRD2, MATK, MIR564, GLDN, SCARA3, TRAF2, PALB2, TTC7A, SNAP25, ZBTB34, AFG2A, HTR1E, C12orf60, LYSMD2, ZNF45, ANO5, CIMIP2C, MON2, PIGN, PSAT1, PHYH, DISC1, PHF19, ITGB3BP, MTIF3,
PANK2, NDUFAF3, ATP6V0D1, EDEM2, YTHDC1, ACTN2, TTBK2, RAX, SEL1L3, PCDHAC1, ZNF506, ELOF1, MT1A, DOK4, STXBP2, PEX19, SERP1, GPR155, IDS, CXCL5, SIK2, TNPO1, PRKAG1, C10orf67, TMED4,
CDX1, CLINT1, RIOK1, SUMO3, PACS1, AHR, PRKACA, U2AF1L4, PLGRKT, CAP1, RNASEH1, HIVEP3, NRGN, LCMT1, CDK7, SLC38A12, DGCR5, FRMD6-AS1, ATG10, FBXO17, GFPT1, TBX5, FAM8A1, MIR9-1HG, RILPL2,
DCK, IZUMO4, LOC100506083, GNS, ERGIC3, ATP5MK, TRIM2, RCSD1, SELENOT, PCDH17, PARL, TRNT1, GPX1, DCLK2, PGBD2, CFLAR, TMEM183BP, TCEANC, DHX30, PREX1, TUBD1, NUDT2, EMX1, ANKRD13C-DT, ZMPSTE24,
ZNF140, KIAA1549, CCDC159, SOCS5, ZNF791, HMCN1, CFAP70, VPS13C, CACNA1B, SNORD75, MAP3K4, P2RY6, COX6A1, CBFB, GLE1, TEX2, RBM38, CDCA7L, SEC61A1, HENMT1, LAMC1, CCDC170, ZNF189, INO80, LLPH,
PCYT2, MIR574, SMO, ZBTB43, INTS5, NUB1, GJA3, FBXL13, ARHGAP1, EBP, MALL, DCAF6, VPS28, ZFP28, NTRK2, ISM2, AHSA1, TMCO1, ZGRF1, NTAQ1, SFR1, CEP43, CPNE2, DCAF16, GPR143,
PCOLCE2, ENTR1, CCS, KIAA1143, SNORA64, SCTR, CWH43, POPDC1, SSBP1, GABRA2, COP1, HYCC2, KANK3, SKA2, UBE2M, EXD2, ST13, CDC20B, ACTA1, ELAC1, TNFRSF11B, GUCY1A2, FASTKD3, MYOCD, IFT74,
SVOP, KAT6B, MCMBP, DNAJC9, ME3, ABTB1, MAP1S, TOX4, MED10, TMEM179B, URB1, LOC100289511, SNRPD3, MIR205HG, MAPKAPK5-AS1, CACTIN, SNHG20, PRSS12, NALF1, SMIM13, UCK1, CRYZ, LRR1, EFHB, MEX3B,
CAMK2D, CCDC85B, PPP1R42, CPVL, NT5C3B, MATN2, SEC11C, SPACA9, PGBD4, SEMA3G, DCLRE1B, GTF3C2, CNOT4, PCBP1-AS1, CALY, SARNP, SRRM1, NMNAT1, COQ4, ECE1, SART3, ZC3H12C, TXNDC5, COL4A3, ZNF22,
ATP2B2, HAT1, NBAS, SYNC, ARFGAP3, DPP6, SOCS4, TSACC, SNRK, NUFIP2, WSCD2, DNAJC1, PGGT1B, GJB6, BOK, PRMT5, STXBP3, OXR1, SLC22A4, GLO1, SACK1B, SNORD43, NUP210, BOLA1, CHST13,
TNFRSF1B, UCP1, CCDC175, RAMAC, APOE, CRISPLD2, GOLGA1, VSTM5, ZNF528, TBC1D5, ZNF804B, LIG3, DSCC1, USP10, ZNF488, ULK2, VEZF1, METTL2B, VEZT, C19orf81, CDYL2, ZNF706, TMTC4, GLS, GDF7,
OTUD5, CRIP3, ZNF345, PSAP, CHRNB4, ZNF689, FLYWCH2, EIF3I, SUSD3, SENP3, PREB, RGMA, LCA5, VMA12, VGLL2, GCA, PATJ, FLJ30679, LMCD1, MARCHF11, GMFB, BPIFC, TFIP11, ZHX1-C8orf76, ACBD3,
RNPEP, SYK, LRFN5, TAF9, TAF10, KDM8, SLC25A46, SLC1A1, PCP4L1, TRIAP1, MIR4757, PURA, DOCK2, CEP83, LTV1, WDR93, FAM114A2, DLEU1, ZNF527, APEX2, RFXANK, PRAC2, LGI2, IQGAP3, ERICH5,
DNAH11, SNRPB2, AGO4, DENND2B, KY, CAMK2G, DDX50, RANGRF, FRMPD1, TMEM74, GFM2, RYBP, APOL2, NUTF2, ITGB1, HELT, SELENOS, TAB1, L2HGDH, C1orf54, LOC100268168, OVCA2, MYO5A, TBL2, ZNF491,
TMPPE, FNDC1, ADPRH, USP19, OTX1, ABCB8, ODAD4, PARVA, G3BP1, TMEM134, YTHDC2, UMPS, SUPT3H, FAM184B, ARFIP1, TSPAN3, C14orf39, PBXIP1, MOBP, C14orf132, CNTNAP5, ETFA, TMEM183A, STAG2, PPFIA1,
DYDC1, FDXR, CRADD, KCTD7, BRCA1, LOC100379224, CROCCP2, TGFB1I1, THSD1P1, GPR6, COL11A1, MBOAT2, SF3B2, ARHGEF18, KIRREL3, NUCB2, FGF12, THOC7, BGN, CDKN2AIP, MALSU1, ZNF571, MRPL55, TDRD12, B9D1,
METTL6, SLC16A13, CNPY4, EPHA3, MMUT, GORASP1, RPS8, RCE1, CAMK2N2, ZBTB2, PML, LOC644554, SLC27A6, SNORA13, DNAJC24, LOC286189, TIGD3, CLMP, KLHL2, ZNF346, PTPN18, GBA1, GCOM1, SYN1, TJP2,
HSPA12A, TMEM60, MNS1, FAT4, PSMA2, SLC15A1, EIF4E2, ERICH3, ENO1, LUZP6, HELZ, SPIRE1, UGDH, YIPF4, SBDS, PYGB, FUT9, RANGAP1, RNASEH2A, MIB1, MIR3655, CFAP251, SLC25A11, MIR4767, PHF24,
CFAP91, SPICE1, ZNF160, RELL1, ARMC10, RAD51AP2, MTERF1, IL6ST, MICAL1, HERPUD2, IGSF9, BMPR2, COL7A1, SSTR3, INA, SUN1, VRK3, DRC9, MIR4479, DMAC2L, SMIM20, NAT10, F2R, SLC25A13, PSMB7,
ABCC5, TPCN1, ARSA, LCN10, LOC100272217, SH3BP5L, ARPC5, LOC148413, SOX4, COBLL1, EEPD1, ACTR5, CDH24, JAK2, NMRK1, DNHD1, PLCB1, DERL2, PCDH7, CLVS2, SAMD14, GBGT1, FBN2, RELN, UFL1,
BBS9, POGLUT3, POR, HPS3, EML5, KCNS2, SECISBP2L, CALHM2, ZNF517, PFDN1, MGC2889, FLJ16779, GDF6, NBEAL2, LSAMP, FBXL19-AS1, IGFBP1, LIMCH1, TPPP3, CYB5D2, RNF135, JMJD4, MTERF2, RELT, MYOM2,
TTBK1, RXRG, CARINH, NFXL1, SIPA1, HTR3A, HS3ST3B1, UBE2E1, TSHR, ZNF621, PLXNA4, AMFR, HECTD2, FAM86EP, TLCD2, CABLES2, SCNM1, RPS12, ANKRD28, PET100, NPAS4, ADARB1, C21orf58, PMS2, TMED7,
C3orf80, ANAPC16, RAP1GDS1, ZNF302, WDR33, C2orf76, CPSF4, ANGPTL2, LMLN, ZNF41, GLB1L2, ECPAS, BRD3OS, WIF1, FKTN, SYNPO2, INHBB, ZC3H3, GPR161, STK36, CIRSR, NAPRT, ZDHHC23, VPS53, EXOSC1,
FGF20, LIN7C, SNORD52, MAN1C1, PIGH, BCL2, KLF8, ZDHHC3, DHRS7B, CCDC81, MTRF1, RPRML, ZSWIM2, MCOLN3, SLC7A4, MYO1E, ZBBX, CSTF1, SLC35F3, MRM3, RALYL, RBM45, HMGCL, CBY1, KBTBD2,
PRRC1, FOXRED2, ZSCAN30, ATXN7L2, CRIPAK, SEC61A2, ITSN2, RAPH1, PPP1CA, NKAIN4, TMEM242, PRR35, POLR3H, MELK, MIR2110, NEXN, MIR548AA2, PELI2, PCLO, TRIM11, MIR210HG, CEP131, THAP5, ALKBH6, SETDB2,
TMEM176B, ARHGEF3, CNNM2, SEM1, MT1L, FNDC4, TEAD3, ATM, FAM217B, SCO1, SLMAP, BRK1, GSTM2, BCCIP, PPP2R5B, ATR, LAP3, SLC11A2, LIN9, SLC29A4, C15orf61, MPPED1, TIPARP-AS1, OSMR, EFTUD2,
RABL6, LAMB2, NEDD4, SLX4, FBXO30, FPGT-TNNI3K, IPO13, ART5, TMEM87B, GTF2IRD1, ORMDL2, PC, RFNG, ZHX2, LACTB, LOC100499484, ZNF559, ADRA1A, SNX3, RNF121, AARD, DTD1, MLKL, FAM201A, CKAP4,
DNMT1, WDR5B, ARMH4, RPS7, TSNARE1, ATP5MC2, PELO, RPL30, TEX30, PRKAB2, WASL, ZFP1, KHDC4, NFX1, SLC27A3, ANXA7, SEC24D, BMS1, GLYCTK, TSG101, CHRNA5, ZRSR2, URB1-DT, IL10RB, UBE2V2,
EGR1, LMO3, CAMSAP2, KCNA1, SAMD4B, POLQ, ADRA2C, KCNA4, LOC100507053, SHROOM2, CAMKK1, PARP16, BCAP29, EREG, INSYN2A, SLC2A10, MAPK1IP1L, HTATIP2, HTT-AS, PLPPR4, RAB11FIP2, KBTBD8, SOX11, AKAP5, RNF32-DT,
ARF4, RAB2B, ZNF639, COX7C, MCRIP1, TSPAN14, NAMPT, ALDH1L1, CKAP2L, UFD1, PAQR8, CADM4, KLHL32, D2HGDH, LRP4, PRCC, PSD2, MRFAP1, AKR7A3, VASH1, LOC100288842, SLC25A30, JMJD1C, ATXN1L, CUEDC2,
ABL2, ALDH18A1, CMSS1, SESTD1, SRM, DBI, CEP104, YAF2, SLC12A9, SLFN12, CNOT6L, NUDT19, MIEF1, PADI2, MTUS1, ACCS, SHROOM4, CTNS, KAT6A, ACO1, ANKRD40, LRRC75A, GMPPB, DENND3, RPS23,
TIGD1, PSMD14, ACOT8, SSU72, ERICH6, PSMD3, TDRD3, GOLIM4, FIS1, CTC1, ALG12, FAR1, LOC153684, ZNF641, CSRNP1, MAGOH, PFDN2, STIM1, TOP1MT, LTF, LYRM1, ZNF22-AS1, RUNDC3B, OTULINL, SLC6A1,
ZNF568, AFTPH, ADAMTS14, NEXMIF, ZNF396, ANKRD36, USP49, CD2BP2, BMP3, PLAGL2, DHRS4L2, CDC14B, KMT2A, METAP1, MLYCD, SPTAN1, TMEM68, ITGA1, PCSK1, SPATA13, GTPBP8, KCNQ5, MUTYH, ZNF768, CLSTN3,
AP4E1, CBFA2T2, SSTR5, STX7, SPATA6, RALGAPA1, PRR14, RGS5, MRM2, LIMS1, ARPIN, ACOT1, KTN1-AS1, LINC00339, TMEM59, LYN, ZNF44, LGR6, MSRB3, SLC35A3, NOL4, KBTBD3, IRF8, ESYT3, TEC,
GMNC, SNHG7, COLGALT1, TRUB2, RPS6KA2, SMARCB1, PRDX5, CPAMD8, HS1BP3, PSMA5, ADNP2, STARD5, HPGD, SAP30, ATP8A2, ASB3, CACNB4, PLEKHD1, SUSD4, HBP1, LACC1, CPS1, FAM89A, TMEM25, CRLF2,
ADRA1B, SECTM1, CD164L2, LOC100289495, RTL8A, USP13, TMED2, PRELID1, TESC, HASPIN, IFTAP, NT5DC1, NUBPL, ARPC3, BMP8B, SPECC1, RUSF1, CUL4A, CBX7, PRRT4, MIR4726, CCDC124, TSPAN2, SNX14, INTS10,
FBXL17, OLFML2A, CLHC1, FMNL1, KCNQ1, LNPEP, ZBTB48, ZNF322, PPIL2, MGAT4A, MTRFR, ANXA11, ZSCAN21, LOC100506368, SNORD54, ERN2, LOC643387, RFX3, SEMA3A, DPY19L4, CALM2, ELK3, MRPL30, DNAH14, PRKAR1A,
TRIM59, ERCC8, TTF2, TCF15, CSK, OIP5, LINC01465, TSPAN12, TCF25, NOP14, KCNH6, ZNF71, RNASET2, NCBP2, SPEF2, SPATA2, NAP1L5, COG3, UNC119, PPDPF, THOC5, TRIM25, NDUFS8, HTR1B, SMYD2,
TTK, PDGFD, ANO7, MPI, MRPL2, TMOD2, ZNF33B, KCNS1, COMMD9, SMAD3, ANKRD26, CDKN2B, NKAIN3, RRP15, SPC24, NVL, RNF103, COLEC12, YAE1, TBC1D9, ZNF233, SORL1, OLFML3, TBCB, CDNF,
ARAP2, ADAM15, NR2C2, MRTFB, CKMT2, GABPA, WFS1, ZNF141, RIOX2, LIPG, ANKRD18B, FAM149B1, PTPRJ, CLN8, ARMC2, EIF1AD, MAN2C1, CHURC1-FNTB, PIP4K2C, LCMT2, SUPV3L1, ZNF763, ARHGAP10, TOM1L1, PRKAR2A,
ANKS6, EFHD2, HYKK, GFRA3, SIL1, GSTM1, TIGD4, TST, CEP19, TUBE1, KDM5A, REL, RAB11FIP3, FA2H, VAMP1, SLC9A1, PARD6A, PPARA, PREX2, RNF157, CORO1B, RNF34, ANKLE2, FRA10AC1, PEX39,
RIPOR2, MSL3B, FBN1, USPL1, ENPP4, CCDC152, WDR72, AIRIM, BTBD17, SUPT4H1, ZCCHC18, L3MBTL2, SNRPB, EDC3, SLC22A20P, ALX4, PRMT9, TDP2, P3H4, ACSF2, PASK, PTPRE, CORO2A, GMPR2, AZI2,
RRAGC, HLA-L, MYO10, DDB1, COX10, TNFRSF10A, CFL2, ZNF740, DENND4A, DPP8, SNORD116-7, APBB2, C7orf57, PDCD5, TAX1BP3, LIMA1, ACTC1, MIR4687, CHKB-CPT1B, C11orf87, DCTN1, SCN5A, PRDM15, SSTR4, MFSD2A,
MYD88, CNPPD1, DPY30, PLXND1, THAP1, ASB8, NAT16, CSAD, RAPGEF4, TMEM168, C8orf76, REV3L, ZNF829, ZNF761, PKN1, MSL3, STK10, SLC30A7, PRMT2, DCTD, HOMEZ, WDR6, STAT5B, GPBP1, RIPPLY3,
ATP6V1H, RAD18, STK33, HIBCH, DSTYK, ZNF628, MARCHF4, ZBTB40, PRKCSH, VEGFC, MED17, THG1L, CEP63, C8orf82, NEK3, ZNF883, XKR8, ZNF808, KCNF1, DENR, WNT7A, HSD17B14, ABHD1, PDK3, TP53BP2,
MORN2, SLFN13, ACER3, RASSF10, CR1, ACAD10, PSENEN, KLF14, HYAL3, FBXO41, PLIN3, ZNF354B, LUZP2, LINC01547, WBP1L, ITGA2, MICU1, POLR2I, NAB1, ACRBP, PSMA4, SNORD76, PGAP4, GPR162, APOM,
ZSWIM5, OXA1L, DNAAF19, DZIP1, SGCE, ZBTB7C, MRNIP, PIGF, LINC00474, OTOP2, H1-4, LYRM4, HSPA4L, AAR2, DBNDD1, ABCD2, FADS3, GFER, RPUSD1, RBM24, PODNL1, TWSG1, MIR658, HMBS, PEX11A,
UQCRQ, TFAP2E, FKBP7, PITPNB, MTIF2, HNRNPA1, HTR7, UTP3, DCHS2, DZIP3, C18orf54, PDE8A, MPV17, GPR27, MIA3, SHCBP1, BRWD1, TBC1D23, SCARB2, MIPOL1, GPR157, ZNF436-AS1, PPP3CA, MRPS2, RICTOR,
ZNF501, GLMN, TMEM120A, NAP1L1, SLIRP, SUPT6H, SNX10, CCNH, FIGN, B3GALNT1, VPS35L, C1orf74, RELL2, FAM149A, NCAPD3, PGCKA1, CA3, IFT172, ELP4, UTP20, STX11, KLHL26, PPM1G, DHFR2, ERICH6B,
PRKRA, VPS33B, DIS3L2, SARS2, MPZL2, SORD, MT1M, EIF2AK4, SLC16A12, DYRK3, TFPI2, ZNF672, ZNF555, MRPL32, NAIF1, DUSP5, RABGEF1, ST6GALNAC2, ARMC5, ABRAXAS1, PIGP, N4BP1, EPHA4, NPAS3, NDUFAF2,
TOR4A, PI4KB, FBXL20, MIR4323, ADAMTS3, CA5B, RASSF5, SMIM19, CPLX1, VPS13B, ZNF215, RPS6KA5, SCYL2, DCAF12L2, GLYR1, TRPM3, ELP5, PEMT, ANTKMT, SHQ1, NPAT, PYCR1, BABAM1, NPTX2, SLC16A10
